Protein phosphatases (PPASE)
Drosophila melanogaster, FlyBase gene groups

Identifier: FBgg0000264
Parent terms: subgroup of Phosphatases (PHOSASE)
Child terms with annotated genes: Protein histidine phosphatases (PHP) (4); Protein arginine phosphatases (PRP) (1); Protein tyrosine phosphatases (PTP) (35); Protein serine/threonine phosphatases (STP) (47); Had family protein phosphatases (HAD-PP) (10)

Protein histidine phosphatases (PHP) (4):
CG18662, ocn, janB, janA

Protein arginine phosphatases (PRP) (1):
- Argp (Arginine phosphatase)

Protein tyrosine phosphatases (PTP) (35):
Cdc14, CG10089, CG13197, CG14297, CG15528, CG3632, CG42327, CG7378, csw, EDTP, eya, Lar, Mkp, MKP-4, Mkp3, mtm, Mtmr6, primo-1, primo-2, PRL-1, Pten, PTP-ER, Ptp10D, Ptp4E, Ptp52F,
Ptp61F, Ptp69D, Ptp99A, Ptpmeg, Ptpmeg2, PTPMT1, puc, ssh, stg, twe

Protein serine/threonine phosphatases (STP) (47):
PpV CG34183 Pp1-Y1 CG7115 Nil fig Pp1-87B ttm2 Ssu72 Pp1-13C ttm50 Fcp1 Phlpp hzg CanA-14F CG15035 CG17746 Ublcp1 alph PpY-55A CanA1 Pdp CG12091 CG17598 Pgam5-2
Ppm1 PpD5 Pp2B-14D CG8584 CG10417 CG12078 PpD6 PpD3 Pp2C1 Pp1-Y2 flw ttm3 Mppe Pgam5 Pp4-19C rdgC Pp1alpha-96A Dd PpN58A mts CG11597 CG10376

Had family protein phosphatases (HAD-PP) (10):
- Ublcp1 (Ubiquitin-like domain-containing C-terminal domain phosphatase 1)
- CG8584 (uncharacterized protein)
- Fcp1 (TFIIF-interacting CTD phosphatase)
- ttm3 (tiny tim 3)
- ttm50 (tiny tim 50)
- Dd (Dullard)
- CG12078 (uncharacterized protein)
- hzg (herzog)
- ttm2 (tiny tim 2)
- eya (eyes absent)
